# chemical compound accumulation: increased (palmitoleic acid)

Organism: Saccharomyces cerevisiae S288C
Source: Saccharomyces Genome Database phenotype annotations

Genes whose perturbation gives this phenotype (4):
- BRL1 (Brl1p): conditional, classical genetics, reduced temperature (16°C), similar results with brl1-2 PMID:26432634
- APQ12 (Apq12p): null, classical genetics, reduced temperature (16°C) PMID:26432634
- YPR147C (bifunctional triacylglycerol lipase/ester hydrolase): null, classical genetics PMID:29491250
- BRR6 (Brr6p): conditional, classical genetics, reduced temperature (16°C) PMID:26432634

Parent terms: is a chemical compound accumulation: increased
